# protein-arginine omega-N asymmetric methyltransferase activity (GO:0035242)

Organism: Drosophila melanogaster
Source: FlyEnrichr library GO Molecular Function 2018
Set type: genes annotated to a Gene Ontology molecular function

Genes (9):
Art3 Art9 Art8 CG32152 Art6 Art4 Art1 Art7 Art2
